Organism: Homo sapiens
Source: DisGeNET, curated associations
Class: Neoplastic Process

Associated genes (4):
- IDH1 (isocitrate dehydrogenase (NADP(+)) 1): score 0.30; CTD; 1 papers
- IDH2 (isocitrate dehydrogenase (NADP(+)) 2): score 0.30; CTD; 1 papers
- PTEN (phosphatase and tensin homolog): score 0.30; CTD; 1 papers
- YAP1 (Yes1 associated transcriptional regulator): score 0.30; CTD; 1 papers

Disease: Chorioangioma
UMLS: C0677608
